Organism: Gallus gallus
Source: Gene Ontology annotations
Aspect: biological process
Evidence codes: IBA biological aspect of ancestor; IEA electronic annotation; IMP mutant phenotype

Genes annotated directly (3):
- ADCYAP1 (adenylate cyclase activating polypeptide 1): involved in, IMP PMID:15518899
- HCRTR2 (hypocretin receptor 2): involved in, IEA
- WDR1 (WD repeat domain 1): involved in, IBA

Further genes annotated to more specific terms (168):
SEMA5A, LOC107049953, SEMA4B, FER, CCR8L, CXCL12, CXCL13L1, ROBO1, CCL29, AvBD3, SEMA3A, KIT, A0A8V0XMR8, FZD4, VEGFC, P46157, GNA14, SEMA6C, CCLI8, APOA1, CXCL21, CX3CR1, A0A8V0XN35, CMKLR1, CXCL14,
SEMA6B, CCL30B, LOC121107581, CCR7, SEMA3B, ALOX5, EPHB1, ELMO3, EFNA5, CCR2, CCR4, A0A8V0ZI85, AvBD5, DPEP1, SEMA3F, RAC1, MSMP, EPHA7, PIKFYVE, EGR3, AvBD4, GBF1, PTAFR, ACKR4, EDNRB,
ALKBH1, ARHGEF16, IL8L1, HBEGF, NRP1, TNFSF11, HMGB2, ITGB3, SCG2, CXCL13L3, CXCL8, CCN3, TGFB2, SEMA4G, MIF, CCL19, TRPM2, CXCL13, COLEC10, AvBD8, CCL17, CX3CL1, SEMA3D, PLCB2, TSTD1,
ANXA1, CORO1B, NR4A1, CATH1, SLC12A2, SEMA5B, FGF10, NRG3, FES, IL17RC, CCLL33, SEMA7A, BSG, CCL30A, AvBD9, NRG1, EDN2, SEMA3E, SEMA6D, SLIT1, SEMA4D, IL17RA, IL8L2, MACO1, SBDS,
NCKAP1L, AvBD6, PRKCQ, CCR8, PDGFRB, A0A8V0ZUU8, ITGAV, SEMA3DL, A0A8V0YVQ4, C5AR1, CCL4, FLRT3, EPHA2, PGF, SEMA6A, GAS6, C3AR1, CHGA, CCR9, SEMA3C, AGTR1, SCRIB, ACKR3, FLRT2, TAFA4,
SYK, HOMER3, EP300, CCL5, BMP4, NTN1, PARVA, PIP5K1A, CCL20, PTPRO, LGALS3, DOCK4, ELMO1, NPPC, AvBD1, SLIT2, A0A8V0ZS95, CH25H, BCAR1, VEGFA, AvBD7, XCR1, HGF, DEFB4A, RAC2,
ITGB2, CXCR4, CCL36, SEMA3G, CXCRL, CCR6, WNT11, CCL31, CCR5, NINJ1, EDN3, PLXNA4, CXCR5, FLT1, HOXB9, S1PR1, CYP7B1, SLIT3

GO term: locomotion
Self-propelled movement of a cell or organism from one location to another.
Identifier: GO:0040011
Parent terms: is a biological_process
Child terms with annotated genes: locomotion involved in locomotory behavior (1); swimming (1); taxis (165); multicellular organismal locomotion (1)
